Organism: Drosophila melanogaster
Source: Gene Ontology annotations
Aspect: biological process
Evidence codes: IBA biological aspect of ancestor; IDA direct assay; IEA electronic annotation; IMP mutant phenotype

Genes annotated directly (6):
- Pi3K21B (Pi3K21B): involved in, IDA PMID:9169420
- Pi3K59F (Phosphatidylinositol 3-kinase 59F): involved in, IBA; IEA
- Pi3K68D (Phosphatidylinositol 3-kinase 68D): involved in, IBA; IEA
- Pi3K92E (Phosphatidylinositol 3-kinase 92E): involved in, IDA PMID:9169420; IBA; IEA
- Rab5 (Rab5): involved in, IMP PMID:19050045
- sl (small wing): involved in, IBA; IEA

Genes annotated directly: involved in, IBA (5):
norpA Plc21C fwd Pi4KIIIalpha EDTP

Complexes and other annotated entities (1):
- Class IA phosphatidylinositol 3-kinase complex: involved in, IDA PMID:9169420

GO term: phosphatidylinositol-mediated signaling
The series of molecular signals in which a cell uses a phosphatidylinositol-mediated signaling to convert a signal into a response. Phosphatidylinositols include phosphatidylinositol (PtdIns) and its phosphorylated derivatives.
Identifier: GO:0048015
Synonyms: phosphatidylinositol-mediated signal transduction; phosphatidylinositol-mediated signalling; phosphoinositide-mediated signaling; phosphoinositide-mediated signalling
Parent terms: is a intracellular signal transduction
